# adenylate cyclase-modulating G protein-coupled receptor signaling pathway

Organism: Bos taurus
Source: Gene Ontology annotations
Aspect: biological process
Evidence codes: IBA biological aspect of ancestor; IEA electronic annotation; IMP mutant phenotype; ISS sequence or structural similarity

A G protein-coupled receptor signaling pathway in which the signal is transmitted via the activation or inhibition of adenylyl cyclase activity and a subsequent change in the intracellular concentration of cyclic AMP (cAMP).

Genes annotated directly (9):
- GPR171 (G protein-coupled receptor 171): involved in, ISS
- GNAT1 (G protein subunit alpha transducin 1): involved in, IEA; IBA
- RAPGEF2 (Rap guanine nucleotide exchange factor 2): involved in, ISS
- PTGER4 (prostaglandin E receptor 4): involved in, IEA; ISS
- GNAI1 (G protein subunit alpha i1): involved in, IEA; ISS; IBA
- GNAT3 (G protein subunit alpha transducin 3): involved in, IEA; IBA
- GNAT2 (G protein subunit alpha transducin 2): involved in, IEA; IBA
- PTH1R (parathyroid hormone 1 receptor): involved in, ISS
- ADCYAP1 (adenylate cyclase activating polypeptide 1): involved in, IMP PMID:23800469

Genes annotated directly: involved in, IEA (11):
ADGRG6, F1MG33, CNR1, GNAI2, GCGR, GPR88, PTGIR, GNAO1, LOC615853, DRD3, GNA13

Genes annotated directly: involved in, IBA (11):
- ADCYAP1R1 (ADCYAP receptor type I)
- GCG (glucagon)
- GLP2R (glucagon like peptide 2 receptor)
- GNA11 (G protein subunit alpha 11)
- GNA12 (G protein subunit alpha 12)
- GNA14 (G protein subunit alpha 14)
- GNA15 (G protein subunit alpha 15)
- HTR6 (5-hydroxytryptamine receptor 6)
- PTH2R (parathyroid hormone 2 receptor)
- VIPR1 (vasoactive intestinal peptide receptor 1)
- VIPR2 (vasoactive intestinal peptide receptor 2)

Further genes annotated to more specific terms (152):
ADRA1B, OR6A2, MC2R, MC1R, OR51E2, AKAP5, PF4, LHCGR, LPAR2, CHRM1, SMO, HTR1D, PTHLH, GPR161, ADCY8, ADCY5, ADGRG5, GAL, NMUR1, GPR62, TAAR8, ADRA2A, RAMP3, GPR101, GLP1R,
MC5R, PTGER3, ADCY9, TBXA2R, ADGRF4, GPR37L1, CXCL10, GIP, GRK2, PRKACA, ADCY1, CXCL11, DRD2, OR4M1, OPRM1, GNAL, MC3R, ABCA1, ADCY7, NPY1R, PRKACB, NPY, HTR1E, SCT, TAAR1,
GHRHR, TAAR5, ADCY4, PTGER1, S1PR5, GRIK3, MC4R, PSAP, GRM4, ADM, PTGER2, ADRA2B, ADISSP, ADRB3, MTNR1A, PRKAR2A, GRM6, GPHA2, AKAP12, RXFP2, VIP, GRM8, GPR119, PRKAR1A, LOC505773,
GRM7, UCN2, RAP1A, LOC407218, ADORA3, CXCL9, GPR61, UCN3, CHRM5, GPHB5, GPR3, PALM, FBN1, GNAS, GRM2, GNB1, RAMP2, PTH, ADCY6, CALCRL, INSL3, HTR1B, HTR4, ADORA2A, SCTR,
DRD5, GPR26, CORT, CXCR4, ADGRF1, CNR2, ADORA2B, TACR2, ADRB2, TAAR9, CHRM2, ADRA1D, RAP1B, CRHR1, GABBR2, GPER1, ADGRG3, GNG2, DGKQ, GIPR, LPAR1, ADRA2C, HTR5A, OPRK1, PTGFR,
DRD1, HTR1F, ADGRF5, ADRB1, CHRM3, NPY2R, ADGRG2, HRH3, FSHR, MCHR1, GPR68, TSHR, AVPR2, HRH4, HTR1A, GRM5, OXTR, CALCR, S1PR1, GPR4, DRD4, CASR, GPR12, PRKAR2B, ADRA1A,
GPBAR1, ADGRD1

Identifier: GO:0007188
Synonyms: adenylate cyclase-modulating GPCR signaling pathway; G protein signaling, coupled to cAMP nucleotide second messenger; G protein signaling, coupled to cyclic AMP nucleotide second messenger; G protein signalling, coupled to cAMP nucleotide second messenger; G protein signalling, coupled to cyclic AMP nucleotide second messenger; G-protein signaling, coupled to cAMP nucleotide second messenger
Parent terms: is a G protein-coupled receptor signaling pathway
Child terms with annotated genes: adenylate cyclase-activating G protein-coupled receptor signaling pathway (121); adenylate cyclase-inhibiting G protein-coupled receptor signaling pathway (56)
